ANKZF1 (Homo sapiens): relations recorded in MSigDB transcription factor motif sets

ANKZF1 has its expression controlled by FOXO4; GTF3A; MAX; MYB; MYC; REPIN1; STAT5A.